Organism: Drosophila melanogaster
Source: Gene Ontology annotations
Aspect: biological process
Evidence codes: IMP mutant phenotype

Genes annotated directly (1):
- l(2)gl (lethal (2) giant larvae): involved in, IMP PMID:15901829

Further genes annotated to more specific terms (225):
7SLRNA:CR32864, 7SLRNA:CR42652, Actn3, alphaCOP, Ank, aPKC, app, Arf1, Arfrp1, Arl1, Arl5, arm, BBIP1, Bcs1, boca, Bsg, CCDC53, Cdc42, CG10344, CG10674, CG10920, CG10939, CG13029, CG13426, CG1371,
CG1407, CG1598, CG17075, CG17195, CG17196, CG17197, CG17198, CG17287, CG17593, CG18659, CG18810, CG30412, CG3092, CG31229, CG31495, CG32022, CG32267, CG34200, CG3776, CG4483, CG4676, CG4701, CG4942, CG4956, CG5196,
CG5447, CG5662, CG5742, CG5885, CG6230, CG6454, CG6688, CG7083, CG7215, CG7639, CG8004, CG8202, CG8314, CG8860, CG9356, CG9393, CG9853, CG9863, CG9951, cin, Cog7, comt, cora, dlg1, Dnz1,
dop, dor, Ehbp1, EMC1, EMC10, EMC2A, EMC2B, EMC3, EMC4, EMC5, EMC6, EMC7, EMC8-9, ex, Exo84, FAM21, fidipidine, Flo1, Flo2, Fur1, GABPI, Gga, gNacalpha, Grip, Hrs,
Hyccin, ICA69, IKKepsilon, KrT95D, Lam, LamC, Mer, mge, MICAL-like, mop, Mtch, mTor, Nacalpha, Neto, Nlg1, nmd, Nmt, Nrx-1, Nsf2, nuf, Nup154, Nup54, Nup93-1, OXA1L, Past1,
Pex16, Pex19, Pex3, PICK1, pod1, Rab1, Rab11, Rab14, Rab3-GAP, Rab35, Rab3GAP1, Rab7, Rab8, Rab9D, Rab9Db, Rab9E, Rab9Fa, Rab9Fb, RabGGTb, RabX2, Rep, Rho1, Sar1, sau, Sbf,
scat, scrib, sdt, Sec15, Sec23, Sec24CD, Sec3, Sec5, Sec6, Sec61alpha, Sec61beta, Sec61gamma, Sec63, Sec71, Sec8, Sgt, shi, Sil1, Smn, Snap24, Snx1, Snx17, Snx27, Snx3, Snx6,
Srp14, Srp19, Srp54k, Srp68, Srp72, Srp9, SrpRalpha, SrpRbeta, stmA, Strump, SWIP, Sys1, Syx16, Tim10, Tim17b, Tim23, Tim9a, TM9SF2, TM9SF3, TM9SF4, Tom20, Tom40, Tom7, Tom70, tomboy20,
tomboy40, Tomosyn, TRAM, Trp1, Tsp3A, Tsp86D, Ttc7, Ubc6, Vamp7, Vps26, Vps29, Vps35, Vps37B, Vps50, Vps51, Vps52, Vps53, Vsp37A, wash, wls, X11L, X11Lbeta, Xport-A, Xport-B, yuri

GO term: localization within membrane
Any process in which a substance or cellular entity, such as a protein complex or organelle, is transported to, and/or maintained in, a specific location within a membrane.
Identifier: GO:0051668
Synonyms: establishment and maintenance of localization in membrane; establishment and maintenance of position in membrane; localisation within membrane; localization to membrane
Parent terms: is a cellular localization
Child terms with annotated genes: nuclear pore localization (3); protein localization to membrane (95); establishment of protein localization to membrane (121); vesicle-mediated transport to the plasma membrane (74)
